Organism: Drosophila melanogaster
Source: Gene Ontology annotations
Aspect: molecular function
Evidence codes: ISM sequence model

Genes annotated directly (1):
- Bcs1 (Bcs1 chaperone): enables, ISM (part of mitochondrial respiratory chain complex III assembly; has input RFeSP) PMID:34274978

GO term: mitochondrial protein-transporting ATPase activity
Enables the transfer of a solute or solutes from one side of a membrane to the other according to the reaction: ATP + H2O = ADP + phosphate; drives the transport of proteins into the mitochondrion via the mitochondrial inner membrane translocase complex.
Identifier: GO:0008566
Synonyms: ATPase-coupled mitochondrial protein transporter activity
Parent terms: is a protein-transporting ATPase activity
